GOMF_LIGASE_ACTIVITY_FORMING_PHOSPHORIC_ESTER_BONDS
Mus musculus, MSigDB 2026.2.Mm, GO molecular function

ligase activity, forming phosphoric ester bonds

Exact source: GO:0016886

Members (9):
- Aars1 (alanyl-tRNA synthetase 1)
- Aars2 (alanyl-tRNA synthetase 2, mitochondrial)
- Lig1 (ligase I, DNA, ATP-dependent)
- Lig3 (ligase III, DNA, ATP-dependent)
- Lig4 (ligase IV, DNA, ATP-dependent)
- Rlig1 (RNA 5'-phosphate and 3'-OH ligase 1)
- Rtca (RNA 3'-terminal phosphate cyclase)
- Rtcb (RNA 2',3'-cyclic phosphate and 5'-OH ligase)
- Zbtb8os (zinc finger and BTB domain containing 8 opposite strand)
